Organism: Rattus norvegicus
Source: Gene Ontology annotations
Aspect: biological process
Evidence codes: IEA electronic annotation; ISO sequence orthology

Genes annotated directly (2):
- Tmt1a (thiol methyltransferase 1A): involved in, ISO
- Parn (poly(A)-specific ribonuclease): involved in, IEA; ISO

Further genes annotated to more specific terms (1):
Zcchc8

GO term: lncRNA processing
Any process involved in the conversion of one or more primary lncRNA transcripts into one or more mature lncRNA molecules.
Identifier: GO:0180035
Parent terms: is a RNA processing
Child terms with annotated genes: co-transcriptional lncRNA 3' end processing, cleavage and polyadenylation pathway (1)
